# RYK

Organism: Homo sapiens
Source: Harmonizome dataset KEA Substrates of Kinases
Set type: kinase
Association: substrate-kinase associations from low-throughput or high-throughput phosphoproteomics data
Measurement: association by data aggregation

receptor-like tyrosine kinase. The protein encoded by this gene is an atypical member of the family of growth factor receptor protein tyrosine kinases, differing from other members at a number of conserved residues in the activation and nucleotide binding domains. This gene product belongs to a subfamily whose members do not appear to be regulated by phosphorylation in the activation segment. It has been suggested that mediation of biological activity by recruitment of a signaling-competent auxiliary protein may occur through an as yet uncharacterized mechanism. The encoded protein has a leucine-rich extracellular domain with a WIF-type Wnt binding region, a single transmembrane domain, and an intracellular tyrosine kinase domain. This protein is involved in stimulating Wnt signaling pathways such as the regulation of axon pathfinding. Alternative splicing results in multiple transcript variants encoding distinct isoforms. [provided by RefSeq, Feb 2012] (NCBI Entrez Gene Database, 6259)

Genes (1):
- RYK (receptor like tyrosine kinase)

Link: http://www.ncbi.nlm.nih.gov/gene/6259
